Organism: Rattus norvegicus
Source: Rat Genome Database disease ontology annotations
Evidence codes: ISO sequence orthology; ISS sequence or structural similarity

Genes annotated directly (1):
- Cav3 (caveolin 3): ISO from OMIM; ISO from ClinVar PMID:24033266; ISO from CTD PMID:30055862; 1 more

Disease: rippling muscle disease 2
A muscle tissue disease characterized by mechanically triggered contractions of skeletal muscle and that has material basis in mutation in the caveolin-3 gene (CAV3) on chromosome 3p25.
Identifier: DOID:0060255
Synonyms: autosomal dominant limb-girdle muscular dystrophy type 1C; caveolinopathy; LGMD1C; limb-girdle muscular dystrophy due to caveolin-3 deficiency; limb-girdle muscular dystrophy type 1C; limb-girdle muscular dystrophy type 1C, autosomal recessive
Parent terms: is a autosomal dominant limb-girdle muscular dystrophy
